Organism: Homo sapiens
Source: Gene Ontology annotations
Aspect: biological process
Evidence codes: IBA biological aspect of ancestor; IDA direct assay; IEA electronic annotation; IGI genetic interaction; IMP mutant phenotype; NAS non-traceable author statement

Genes annotated directly (12):
- AZU1 (azurocidin 1): involved in, NAS PMID:12465046
- CREB3 (cAMP responsive element binding protein 3): involved in, IMP PMID:15001559; IDA PMID:19779205
- CXCL12 (C-X-C motif chemokine ligand 12): involved in, IBA
- CXCL8 (C-X-C motif chemokine ligand 8): involved in, IGI with ICAM1 PMID:11564821
- IL16 (interleukin 16): involved in, IEA
- NTF3 (neurotrophin 3): involved in, IDA PMID:23027130
- PGF (placental growth factor): involved in, IBA
- SCG2 (secretogranin II): involved in, IDA PMID:9473216
- VEGFA (vascular endothelial growth factor A): involved in, NAS PMID:12744932; IDA PMID:19275959; IBA
- VEGFB (vascular endothelial growth factor B): involved in, IDA PMID:19275959; IBA
- VEGFC (vascular endothelial growth factor C): involved in, IDA PMID:19275959; IBA
- VEGFD (vascular endothelial growth factor D): involved in, IDA PMID:19275959; IBA

Shown not to apply (1):
- CREB3 : involved in, IDA PMID:19779205

GO term: induction of positive chemotaxis
Any process that initiates the directed movement of a motile cell or organism towards a higher concentration in a concentration gradient of a specific chemical.
Identifier: GO:0050930
Parent terms: is a positive regulation of positive chemotaxis
